# Cryptorchidism

Organism: Homo sapiens
Source: Comparative Toxicogenomics Database

Marker or mechanism genes (8):
- ATRX (ATRX chromatin remodeler): PMID 19291773
- BCL2L1 (BCL2 like 1): PMID 26050606
- CASP3 (caspase 3): PMID 26050606
- CBL (Cbl proto-oncogene): PMID 20694012
- CHRM3 (cholinergic receptor muscarinic 3): PMID 22077972
- GPX4 (glutathione peroxidase 4): PMID 26050606
- HSD3B2 (hydroxy-delta-5-steroid dehydrogenase, 3 beta- and steroid delta-isomerase 2): PMID 26050606
- INSL3 (insulin like 3): PMID 14687758, 16102138

Identifier: MESH:D003456
